Gene set: gtf2i
Species: Homo sapiens
Database: Harmonizome dataset GeneRIF Biological Term Annotations
Description: general transcription factor IIi. This gene encodes a phosphoprotein containing six characteristic repeat motifs. The encoded protein binds to the initiator element (Inr) and E-box element in promoters and functions as a regulator of transcription. This locus, along with several other neighboring genes, is deleted in Williams-Beuren syndrome. There are many closely related genes and pseudogenes for this gene on chromosome 7. This gene also has pseudogenes on chromosomes 9, 13, and 21. Alternatively spliced transcript variants encoding multiple isoforms have been observed. [provided by RefSeq, Jul 2013] (NCBI Entrez Gene Database, 2969)
Set type: biological term
Association: gene-biological term associations from literature-supported statements describing functions of genes
Measurement: association by literature curation

Genes (3):
GTF2IRD1, GTF2I, CLIP2
